# negative regulation of microtubule binding (GO:1904527)

Organism: Mus musculus
Source: miEAA, GO Annotations indirect mature

microRNAs (16):
mmu-miR-362-5p, mmu-miR-539-5p, mmu-miR-26a-5p, mmu-miR-429-3p, mmu-miR-1948-3p, mmu-miR-3085-3p, mmu-miR-200c-3p, mmu-miR-369-3p, mmu-miR-374b-5p, mmu-miR-200b-3p, mmu-miR-568, mmu-miR-17-5p, mmu-miR-3064-5p, mmu-miR-3087-3p, mmu-miR-136-5p, mmu-miR-3470a
